Organism: Sus scrofa
Source: Gene Ontology annotations
Aspect: molecular function
Evidence codes: IEA electronic annotation

Genes annotated directly (2):
- ZDHHC6 (zinc finger DHHC-type palmitoyltransferase 6): enables, IEA
- ZDHHC2 (zinc finger DHHC-type palmitoyltransferase 2): enables, IEA

GO term: protein-cysteine S-stearoyltransferase activity
Catalysis of the transfer of a stearoyl (systematic name, octadecanoyl) group to a sulfur atom on the cysteine of a protein molecule, in the reaction: octadecanoyl-CoA + L-cysteinyl-[protein] = CoA + S-octadecanoyl-L-cysteinyl-[protein].
Identifier: GO:0140439
Parent terms: is a protein-cysteine S-acyltransferase activity
